Organism: Macaca mulatta
Source: Gene Ontology annotations
Aspect: biological process
Evidence codes: IBA biological aspect of ancestor

Genes annotated directly (1):
- TNFSF8 (TNF superfamily member 8): involved in, IBA

Further genes annotated to more specific terms (2):
- EOMES (eomesodermin)
- TOX (thymocyte selection associated high mobility group box)

GO term: CD8-positive, alpha-beta T cell differentiation
The process in which a relatively unspecialized T cell acquires specialized features of a mature CD8-positive, alpha-beta T cell.
Identifier: GO:0043374
Synonyms: CD8-positive, alpha-beta T lymphocyte differentiation; CD8-positive, alpha-beta T-cell differentiation; CD8-positive, alpha-beta T-lymphocyte differentiation
Parent terms: is a CD8-positive, alpha-beta T cell activation; is a alpha-beta T cell differentiation
Child terms with annotated genes: CD8-positive, alpha-beta T cell differentiation involved in immune response (1); CD8-positive, alpha-beta T cell lineage commitment (1)
